# regulation of potassium ion export across plasma membrane

Organism: Macaca mulatta
Source: Gene Ontology annotations
Aspect: biological process
Evidence codes: IEA electronic annotation

Any process that modulates the frequency, rate or extent of potassium ion export across the plasma membrane.

Genes annotated directly (3):
- DLG1 (discs large MAGUK scaffold protein 1): involved in, IEA
- KCNIP2 (potassium voltage-gated channel interacting protein 2): involved in, IEA
- WNK4 (WNK lysine deficient protein kinase 4): involved in, IEA

Further genes annotated to more specific terms (7):
KCNE3 NPPA KCNE5 NEDD4 WWP2 NEDD4L KCNH2

Identifier: GO:1903764
Parent terms: is a regulation of potassium ion transmembrane transport
Regulates: regulates potassium ion export across plasma membrane
Child terms with annotated genes: negative regulation of potassium ion export across plasma membrane (6); positive regulation of potassium ion export across plasma membrane (2)
